Organism: Homo sapiens
Source: DIANA-TarBase v9 (part 1 of 2)

Targets supported by Biotin-Microarrays (1042):
PABPC1L, PLXNA1, DCUN1D1, TCTN1, AHI1, SPTLC3, NCOA7, NFE2L3, CEP95, SCARA3, SKIC8, RBM22, OPHN1, CLNS1A, KIF23, RNF207, AIPL1, SOBP, RSBN1, CEP152, CYP3A5, EIF4A2, CCDC150, ABHD11, TUT7,
NAA25, PDPK1, CEP162, SPG21, CELSR3, ZNF451, COX16, PPP1R3E, CATSPER2, NBPF12, CD44, MINDY1, NFIC, SFI1, PHOSPHO2, SHOC1, ALPK1, TRMT10B, MFSD1, DHX36, EFHC1, RHBDF2, TEX41, NOS1AP, KCNRG,
MYLIP, LRFN1, ABCA5, CBR4, AKIP1, MPHOSPH9, TMEM250, VGLL4, DENND11, GABRE, MIER3, ADAMTS6, PRSS58, NUAK1, PCSK6, TMEM106C, POU6F1, CDK5RAP2, G6PD, COA8, FARSB, GIGYF2, MID1, CDCA7, ETV1,
TGS1, RPP14, ZCCHC7, ZC3H6, FGFR1OP2, TTBK2, PRG4, NSUN6, VWDE, KTN1, CYP1A2, VPS13D, GPALPP1, DCAF7, GON4L, PDCD6, SS18L1, TAF15, ARHGAP21, RBM4, E2F3, MIB2, STXBP5, QTRT2, MED26,
ZBTB47, CSAD, TMF1, PAPPA, PBRM1, DCP2, KANSL1, ZNF611, MDH1, SLC25A34, BIVM, DMD, HAL, PARVA, USP25, CENATAC, MPZL1, DNAJC7, ASXL2, DLEC1, IPPK, PRKAR2A, MIS18BP1, MED6, GPATCH2,
EXOC3, WBP1L, ZNF430, CDV3, RUSC1-AS1, COL8A1, NAV1, SLC60A2, PILRB, MZT2B, TM9SF4, BACH1, RAC1, TCAF1, ZNF10, CENPI, PSCA, SUDS3, ASB7, USP34, SDCCAG8, RNPC3, FAM9B, BAG2, DOT1L,
DOCK5, RPAIN, NUP153, KLHDC4, ATP2B1, EXT1, NMT2, JAK2, AGRN, ZNF195, ASTN2, PIK3C2A, LAMA5, CHKB, GPM6B, SF1, ABCC2, RPL5, SECISBP2, ALMS1, RRP1, PRPF38B, PRKD3, VTI1A, SATB1,
CPLANE1, VANGL1, RUFY2, NLN, GAD1, MKNK1, DRC11, GPR161, HERC4, EPG5, ID4, MRC2, SLC5A3, ANKRD20A1, ID2, RHBDD1, MAP4K4, PLXNA2, CCDC180, TANC2, TAF1C, HNRNPM, USP31, ATP6V0E1, B4GALT6,
ADAM33, GKN1, RAPH1, ETV6, EID3, SLC25A37, TJP2, CHD9, SFPQ, KIAA1549, CFAP69, POLH, FLT1, CBFA2T2, RBM15, SLC25A36, SURF1, OTOS, ITPRIPL2, PIK3CD, GNAS, LZTS2, TRAK1, EML2, SCRN3,
TNFSF15, SCN11A, PIGY, EIF3M, NMNAT1, ZNF124, FOLR1, ZNF28, COX5B, MNT, CAPN1, NKAPD1, USP47, TMEM256, TRAF4, ZNF213, DIP2C, ANK1, SNRNP200, MTRF1, ZNF133, MMAA, SLC25A16, RHOU, STXBP4,
KIAA1217, PGF, TNFSF11, RBM27, COL5A1, BCL6, DENND4C, SPSB1, RAF1, SLC22A3, SPTBN1, ATXN7L1, PLCXD1, MEGF6, SRSF8, FBXO45, RAB40C, INTS10, KLK13, ENSG00000266302, TP53RK, STK4, C15orf40, KIZ, CLK4,
UCK1, FNBP1, GREB1L, JUND, TMEM201, CNTRL, EXOSC6, NPAS3, BICD1, PPP6C, TEFM, CCNE1, DNPEP, NELL2, DDX17, DNAJC22, TMCC3, PJVK, B3GAT2, OTUD7B, PACS2, RALGAPA2, ZFYVE16, UBE2I, ERCC1,
PWWP3A, USP33, CALR, MYOF, HOXB3, RAB12, WDR4, WDR90, GCNT7, TFPI, RPL37, SREBF2, RBM41, SPRY2, ATXN2L, CCDC142, ZNF273, JAKMIP2, NLRC5, GNAZ, GAS2L3, RIMS1, CTSB, ZNF500, TNFRSF10A,
GPANK1, MED17, DTWD1, EHF, SNHG12, CDKAL1, C1RL, WSB1, SCN1B, LATS2, DICER1, NISCH, TTC27, PTPN12, PLCB4, ZNF493, SELENOH, SKI, ANAPC16, FYRD1, ARL15, ABHD2, OSCAR, MIDN, THRA,
PEX3, SNHG5, AZI2, PSMD7, RALGPS2, DLG1, RUNX1, SSBP1, BRPF1, SCFD1, ZBTB35, RBM25, KDM6B, RAB26, KLHL29, MRPS5, MARCKS, CACNG7, SLC25A27, MANEA, RELL1, SH3RF1, CFDP1, ODF2L, ARHGEF7,
SMC5, SLC35D4, BTF3, MBD3, TAMM41, COL27A1, ZNF675, ACKR3, CAMSAP1, SYVN1, DHX9, SESN2, SIRT4, RDH13, RPLP2, SLC35D2, ZNF70, MINK1, EVI5, CUL4A, SPG7, QKI, FOXN3, SCGB3A2, NBPF10,
UBQLN4, INSR, FLRT3, KLHL42, QSER1, RIOK3, ADAMTSL4, ZNF22, AVIL, RPS15A, ARID2, ANGEL2, INTS7, GXYLT1, WSB2, KLF3, ACTB, LPP, SLC35E1, DDX50, TAF1D, LPCAT4, PABPC3, RAB18, REV3L,
ATXN7, AHSA2P, FAAP24, L1CAM, PLCG1, TTC14, CARD9, HNRNPC, NEAT1, GSPT1, TMEFF2, CA12, LAMC3, TMTC4, OGA, U2SURP, HNRNPD, ZNF274, NEK1, ZNF518A, CXCL9, DHX57, ASXL1, IL7R, TMEM44,
IL12A, CWC25, FUS, OXTR, IGF2BP3, SPIN2A, CCDC22, ZNF85, LARP1B, ITPRIP, GPR135, LCORL, ZNF333, GLG1, BRD2, AVL9, ALCAM, NAPEPLD, NETO1, C4orf33, MCM8, PAPLN, TENT2, IDH1, PLEKHA6,
TRAPPC13, YIPF2, RLIM, GTF2A2, METTL3, ZNF641, GPATCH2L, EPHA3, HECTD4, ACTMAP, INO80D, RESF1, CYB561, TMEM63A, SMCHD1, PXDN, SNW1, PKIA, OTUB2, SFXN3, GLRB, NFX1, AKAP10, UBA6, HSDL2,
MFNG, IQGAP3, CDRT4, YLPM1, FBN2, APLP2, TMEM144, MYLK, MTMR3, FBXO9, ABCC3, RNF34, C3orf22, TP73, XRCC5, REV1, DLGAP4, FAF1, RACK1, NUP58, MLLT3, PPP1R3A, ZBTB40, SRSF11, CLK1,
MORF4L2, G3BP1, PIEZO1, SMIM14, VAV3, SPN, LONP2, PEX1, ZNF580, ZNF280B, CEP295, RPS10, AGAP4, CNNM2, LNX1, SEC14L1, SUPT20H, NFYA, FLNB, ZMYM2, SNN, PDE4C, SLC26A6, TNS1, CDK10,
RAB11FIP3, TSLIG3A, MVB12B, POLR1B, ZNF567, TMC5, ABCC10, SCNN1A, ZHX3, HSF5, CCDC14, WDR11, SLC26A7, CTTN, NBR1, TGIF1, KIF13A, CMIP, TTC3, RDH11, FAM133A, SLC6A14, PRDX2, ATOSB, EEF1A1,
RPL35A, ZNF700, RPL22, ZNF292, DCLK1, BEND7, ENPP5, DENND5A, PLD1, PRKAG2, HNRNPDL, GOLGA4, VPS13B, NCOA1, PON2, GOPC, RBM6, DDX59, TAB3, POPDC3, TPGS2, MMD, RFXAP, ANGPTL4, KNOP1,
TRPC3, NEMF, SERPINB6, ZNF30, FBXL17, ACACA, PTPN13, NDUFA5, PELI1, MTMR7, UBXN2A, TRIM4, PRPF39, SRGAP2, PRDM5, NDUFS8, PLEKHH1, PLA2G5, ORAI2, MKRN2, SLF1, SUGP2, PRRC2C, IRAK3, FAM110C,
ZNF692, PPDPF, CCDC91, CDK3, CHD4, MLXIP, SMN1, HPS4, MTCL2, PSD3, SLC2A14, RAI1, ATP5F1C, TNPO1, TCF12, GEN1, BLTP1, OFD1, HOXC9, SMARCC2, B3GALT6, CMBL, RIMKLB, NFKBIZ, PCLO,
SOX6, ZNF277, POU2F1, COL4A3, MICAL3, UBN1, ZNF638, DHODH, PNPLA3, MYO10, ATP8B1, PDE7A, RANBP2, CBL, GJA1, PRSS1, CXCR4, NFKBIA, PTPRO, TAF9B, MECOM, UACA, EXOC7, MAN2B1, FLVCR1,
EIF4A1, JAG2, OCIAD1, ANKRD13A, TP53, TMTC3, GGA1, MCTP2, DALRD3, ME3, VPS8, SETD6, ZNF532, ZDHHC11, MAP3K20, IL6R, USP4, DNAJC1, ITGB8, HEG1, ERLIN2, RREB1, COA1, TPP1, SYMPK,
TRA2A, COPS7B, CYP1B1, ZNF713, SQSTM1, CEP350, MRPS31, HAUS2, MLLT6, KDSR, ATP5IF1, SP140L, SLC20A1, ANAPC5, VAPB, FRG1BP, FAM13A, RBM26, NCAPD2, ZFHX3, PGM2L1, DDX46, MFGE8, ENTHD1, MMRN2,
LMO7, LPAR2, DST, SECTM1, COL7A1, LNPEP, ZNF786, PTCD1, GANC, BLTP3B, AKAP1, U2AF1, EIF3B, ZNF224, CAMK2N1, NSUN4, HIPK2, ACACB, TMEM43, ARGLU1, PIAS2, UBE2Z, RPL38, PLPPR4, TSC1,
ADARB2, FBXO11, PRR23E, GGA3, DCAF6, YBEY, ABHD18, TTLL3, TMT1A, NASP, NAB2, ILF3, GLDN, SMAD1, COL4A2, GARNL3, SLFN5, RAB3GAP2, UGP2, IER3, CEP164, CHTF18, MARK3, GLMN, USP53,
DAND5, ANKRD13D, CES2, DIS3L2, ZC3H11A, SCUBE3, OBSCN, RRBP1, COQ9, SPAG11B, KDM4B, ATF6, POLR3A, SCAF11, NSD1, MSLN, FGFR1, IFT27, SAPCD1, PHF10, AP1AR, PHKA2, LMBR1L, SCD5, SEC61B,
BBLN, LRRC37A2, PCDH7, NKTR, GATAD2B, IFFO1, THRAP3, SYTL4, H19, RTTN, ANKHD1, SYNE2, SGSH, CYCS, LPCAT3, SLC22A15, BRD1, AURKB, MYCBP2, CDK13, SNRPA1, ARMC8, YTHDC1, CCDC90B, LRRC14,
POMT2, IL1R1, AKAP8L, SMC3, NUP54, PCNX2, BTN3A1, MIER2, SLC22A25, KLF13, TMED5, IKZF4, CSPP1, MARS1, GSE1, EMC1, NUDT10, LAMB1, ANPEP, PTMA, ATM, ARK2C, EIF2S3, TTI1, SNAP25,
TGFBR1, EWSR1, RPL14, SFXN4, FXR1, ISL1, BCOR, CPS1, ZMYM5, NPNT, C18orf54, SPIRE2, DNASE1, CASP4, MYO1D, CRELD1, ALG1, ARL17B, CRYZL1, ERAP1, CISD3, ZNF165, CADM2, TTC17, JARID2,
ZNF100, TMA7, EPHB4, MTHFSD, SNRPN, PTPN11, CCNL2, RNF150, PGAP1, LRCH3, TLL1, EGFR, POLR2J2-UPK3BL1, LTN1, STT3B, RMND1, ZNF573, NUCB2, BCL2A1, DCN, IFNLR1, FAM161A, FKBP11, HNRNPA3, CNOT7,
CALD1, ABCB1, ARHGEF4, ZNF304, JPH3, MST1R, SLC25A40, KCTD15, USP32, RASEF, UBALD2, RORA, ESCO2, ANKRD36B, SRGAP1, CFHR2, CCDC152, GOT1L1, NEK4, AC093525.6, SLC2A3, RPL39, DDX10, WDR41, MAP2,
PHYKPL, PSME4, SOS2, PXK, GOLGA8A, TMEM260, ITGB1, MDM4, MED29, NOTCH1, OSTM1, TMEM86B, NUP210, RAVER1, SF3B2, SENP3, GART, RBMS3, MFHAS1, ARL17A, FANCA, LSM14B, HEATR6, RUFY3, PWWP2B,
PHF20, RNF115, ANKRD28, GRIA2, URGCP, TIMM8A, CD9, OSBPL3, RPL23, GOLM2, NDUFAF7, PPA2, SENP7, PHF11, TBX3, BRWD1, TMC6, DBT, MED31, ZSCAN29, SPEN-AS1, OGT, EIF3C, ZNF346, HIC2,
FBXW12, PRKAA1, RASAL2, INTS4, ARF1, ALDH8A1, POLR2J, EME1, STRBP, SLC16A3, IAH1, UNC45A, ARHGEF12, MBNL2, XRCC2, BRD10, SLC26A11, SMC4, KIAA0232, DYNC1LI2, BRD8, NDE1, DUSP4, RHBDD3, CTBP1,
KCTD12, PIK3C3, HRK, GRAMD2B, KLHL27, HOXB6, TSR1, KCTD14, PTCD3, FZD1, PTGS1, SLC12A6, FAM221A, KGD4, ARHGEF10, GALNT11, MDN1, RSRP1, VWA8, ZC3H7B, SPDYE1, ERICH1, NME6, TCF25, CEP97,
TGDS, CAMKK2, RABL6, CHD2, PLAT, WASHC4, AKAP13, PPEF1, PAXBP1, SRSF7, APBB2, SLC35E2B, CRCP, SYCP3, TNPO2, LTBP1, EID2B

Targets supported by Biotin-Microarrays, Biotin-qPCR, Luciferase Reporter Assay (2):
- ADAM17 (ADAM metallopeptidase domain 17)
- SLC7A1 (solute carrier family 7 member 1)

Targets supported by Biotin-Microarrays, HITS-CLIP (16):
- ATRX (ATRX chromatin remodeler)
- CDC42BPA (CDC42 binding protein kinase alpha)
- CPEB4 (cytoplasmic polyadenylation element binding protein 4)
- DIAPH1 (diaphanous related formin 1)
- DSG2 (desmoglein 2)
- FUBP1 (far upstream element binding protein 1)
- LRPPRC (leucine rich pentatricopeptide repeat containing)
- MAPKAPK3 (MAPK activated protein kinase 3)
- MRPL38 (mitochondrial ribosomal protein L38)
- NRDC (nardilysin convertase)
- PHTF2 (putative homeodomain transcription factor 2)
- RICTOR (RPTOR independent companion of MTOR complex 2)
- RNGTT (RNA guanylyltransferase and 5'-phosphatase)
- SLCO3A1 (solute carrier organic anion transporter family member 3A1)
- SRSF4 (serine and arginine rich splicing factor 4)
- TRIO (trio Rho guanine nucleotide exchange factor)

Targets supported by Biotin-Microarrays, HITS-CLIP, Luciferase Reporter Assay (1):
DUSP2

Targets supported by Biotin-Microarrays, HITS-CLIP, Microarrays (4):
- HECTD3 (HECT domain E3 ubiquitin protein ligase 3)
- PLAGL2 (PLAG1 like zinc finger 2)
- CHST3 (carbohydrate sulfotransferase 3)
- NFAT5 (nuclear factor of activated T cells 5)

Targets supported by Biotin-Microarrays, HITS-CLIP, PAR-CLIP (6):
ATF7IP, TPR, TNKS2, KMT2A, MSI2, SCAF4

Targets supported by Biotin-Microarrays, Luciferase Reporter Assay (5):
NUMBL, ENTPD4, UBAP2, SLC7A11, DSTYK

Targets supported by Biotin-Microarrays, Luciferase Reporter Assay, Microarrays (2):
RAB6B, G6PC3

Targets supported by Biotin-Microarrays, Luciferase Reporter Assay, Microarrays, Western Blot, qPCR (1):
- PRKRA (protein activator of interferon induced protein kinase EIF2AK2)

Targets supported by Biotin-Microarrays, Luciferase Reporter Assay, PAR-CLIP (1):
- NFATC2IP (nuclear factor of activated T cells 2 interacting protein)

Targets supported by Biotin-Microarrays, Luciferase Reporter Assay, Western Blot, qPCR (1):
- IGF1R (insulin like growth factor 1 receptor)

Targets supported by Biotin-Microarrays, Microarrays (50):
- PHKA1 (phosphorylase kinase regulatory subunit alpha 1)
- PIGX (phosphatidylinositol glycan anchor biosynthesis class X)
- ZBTB4 (zinc finger and BTB domain containing 4)
- CDA (cytidine deaminase)
- EEIG1 (estrogen-induced osteoclastogenesis regulator 1)
- DENND1A (DENN domain containing 1A)
- ALG14 (ALG14 UDP-N-acetylglucosaminyltransferase subunit)
- ZNF160 (zinc finger protein 160)
- TOR3A (torsin family 3 member A)
- FOXK2 (forkhead box K2)
- ENSA (endosulfine alpha)
- SEMA4D (semaphorin 4D)
- CEP55 (centrosomal protein 55)
- LIMCH1 (LIM and calponin homology domains 1)
- YKT6 (YKT6 vesicular SNARE protein)
- OSBP2 (oxysterol binding protein 2)
- TEAD1 (TEA domain transcription factor 1)
- POMGNT2 (protein O-linked mannose N-acetylglucosaminyltransferase 2 (beta 1,4-))
- DCTN5 (dynactin subunit 5)
- PLEKHB2 (pleckstrin homology domain containing B2)
- PIP4K2A (phosphatidylinositol-5-phosphate 4-kinase type 2 alpha)
- SLC52A2 (solute carrier family 52 member 2)
- SMURF2 (SMAD specific E3 ubiquitin protein ligase 2)
- OSBPL10 (oxysterol binding protein like 10)
- DNAJB1 (DnaJ heat shock protein family (Hsp40) member B1)
- ORC6 (origin recognition complex subunit 6)
- ZCCHC2 (zinc finger CCHC-type containing 2)
- SUSD6 (sushi domain containing 6)
- TMEM216 (transmembrane protein 216)
- ZNF618 (zinc finger protein 618)
- ANKRD9 (ankyrin repeat domain 9)
- VHL (von Hippel-Lindau tumor suppressor)
- TOB2 (transducer of ERBB2, 2)
- ANKRD10 (ankyrin repeat domain 10)
- SLC44A1 (solute carrier family 44 member 1)
- PRR11 (proline rich 11)
- XXYLT1 (xyloside xylosyltransferase 1)
- RBBP4 (RB binding protein 4, chromatin remodeling factor)
- KIF11 (kinesin family member 11)
- MYB (MYB proto-oncogene, transcription factor)
- ATMIN (ATM interactor)
- STEEP1 (STING1 ER exit protein 1)
- SLC7A5 (solute carrier family 7 member 5)
- GIT1 (GIT ArfGAP 1)
- CTDSPL (CTD small phosphatase like)
- UBE2L3 (ubiquitin conjugating enzyme E2 L3)
- PCLAF (PCNA clamp associated factor)
- CCAR1 (cell division cycle and apoptosis regulator 1)
- ST6GALNAC4 (ST6 N-acetylgalactosaminide alpha-2,6-sialyltransferase 4)
- PFDN1 (prefoldin subunit 1)

Targets supported by Biotin-Microarrays, Microarrays, PAR-CLIP (7):
- EP400 (E1A binding protein p400)
- FBXO7 (F-box protein 7)
- IQGAP1 (IQ motif containing GTPase activating protein 1)
- SCMH1 (Scm polycomb group protein homolog 1)
- SLC11A2 (solute carrier family 11 member 2)
- TMX3 (thioredoxin related transmembrane protein 3)
- ZNF264 (zinc finger protein 264)

Targets supported by Biotin-Microarrays, PAR-CLIP (153):
C5orf24, CANX, GTSE1, CHD7, CDK5R1, RNF213, SRSF1, LIMA1, HNRNPA1, SUZ12, HNRNPL, ATP1B1, GNAQ, USP42, BOD1L1, ZNF44, IMMT, CUX1, ZNF827, MAP1B, SLC16A7, SPEN, MKLN1, ASH1L, TGIF2,
AP1G1, AFF4, FRYL, SRRM2, BCL2L11, TRPS1, SAP30L, BCL7A, TBC1D20, ASPM, NOP56, MED13L, MTUS1, PPP2R2A, PCBP2, PRKAR1A, VPS13C, ONECUT2, LMO4, RBL1, ZNF805, EXPH5, LUC7L3, RAB1A, SFXN1,
TNRC18, MYO19, PCDH9, N4BP2L2, PHF20L1, CCNT2, SOX4, TRAPPC10, FANCM, WNK1, HSP90B1, URI1, TOP2A, TSC22D2, CFLAR, KICS2, TOR1AIP1, TRIM38, B2M, ZNF12, ESCO1, CNOT3, PATL1, BBX, ZNF207,
NCOR2, EML5, BCLAF1, CDC25A, ZFAND6, ZBTB7A, PSMB7, BAG4, MACF1, RC3H2, PRDM15, RAPGEF2, KMT2E, DIP2A, TASOR2, VEZT, RIF1, CBX5, E2F2, DCLRE1C, SATB2, SETD5, SMAD4, MSH6, KDM2A,
FAM222B, THOC2, FDFT1, PPP4R3A, PPRC1, PRKAB2, TMED10, JMJD1C, ENOSF1, MKNK2, CNOT4, NIPBL, FBXL3, KMT2C, PNISR, PDXDC1, ZNF107, DOCK9, SON, RAP2C, MBNL1, KCNJ2, IFI16, DENND1B, FOXP2,
RBBP6, FNDC3B, PREPL, CBX3, SMARCA4, RORB, NR2C1, FGF18, PPHLN1, ZNF708, BMPR1B, ZEB2, ANKH, RNF145, ZCCHC8, TNRC6A, NF1, CELF1, SIKE1, RBM39, ZNF254, RAD21, DCAF8, MTMR9, TNRC6B,
NOL4L, PALLD, KBTBD7

Targets supported by Biotin-qPCR, Microarrays, PAR-CLIP (1):
BCL2L2

Targets supported by HITS-CLIP (89):
- AAK1 (AP2 associated kinase 1)
- ACAP2 (ArfGAP with coiled-coil, ankyrin repeat and PH domains 2)
- ACOT1 (acyl-CoA thioesterase 1)
- ACOT8 (acyl-CoA thioesterase 8)
- AHCYL1 (adenosylhomocysteinase like 1)
- ALDOB (aldolase, fructose-bisphosphate B)
- AMOTL2 (angiomotin like 2)
- APOB (apolipoprotein B)
- ARFGEF1 (ARF guanine nucleotide exchange factor 1)
- ARHGAP32 (Rho GTPase activating protein 32)

microRNA: hsa-miR-122-5p
